# PMC2358943__F1

Organism: Homo sapiens
Source: Harmonizome dataset PFOCR Pathway Figure Associations 2023
Set type: pathway

Metabolism of PtdIns(4,5)P2 by PLCG and PI3K (Pathway Figure Optical Character Recognition, )

Genes (9):
- BCL10 (BCL10 immune signaling adaptor)
- MALT1 (MALT1 paracaspase)
- MTOR (mechanistic target of rapamycin kinase)
- PDK1 (pyruvate dehydrogenase kinase 1)
- PI3 (peptidase inhibitor 3)
- PTEN (phosphatase and tensin homolog)
- TEC (tec protein tyrosine kinase)
- TSC1 (TSC complex subunit 1)
- TSC2 (TSC complex subunit 2)

Study: PMC2358943
Link: https://pfocr.wikipathways.org/figures/PMC2358943__F1.html
